Organism: Homo sapiens
Source: Enrichr library Rare Diseases AutoRIF Gene Lists
Set type: genes associated with a disease
Resource: https://amp.pharm.mssm.edu/geneshot/

Genes (49):
AIM2, BAD, C1QB, C2, CALCA, CAPS, CAPS2, CARD8, CASP1, CCL19, CCL4, CD163, CD27, CD4, CD70, CD8B, CFP, CRP, CSF3R, CXCL10, CXCL9, DEFB1, DEFB4A, FH, IL10,
IL18, IL18RAP, IL7, ITK, KY, LGALS3, MEFV, MSC, MVK, NLRP1, NLRP12, NLRP3, NNT, NOD2, PDCD1, RHO, RNASE7, S100A12, SERPING1, TNF, TNFAIP3, TNFRSF1A, TRIO, XIAP

Gene list: Periodic fever aphthous stomatitis pharyngitis and adenitis
